Gene list: chondroitin sulfate biosynthetic process (GO:0030206)
Species: Drosophila melanogaster
Database: FlyEnrichr library GO Biological Process GeneRIF Predicted zscore
Set type: genes predicted for the term from their co-expression with genes already linked to it

Genes (73):
- sinu (sinuous)
- PlexB (Plexin B)
- Src42A (Src oncogene at 42A)
- comm (commissureless)
- sns (sticks and stones)
- vn (vein)
- TBPH (TAR DNA-binding protein-43 homolog)
- rst (roughest)
- Hr3 (Hormone receptor 3)
- ed (echinoid)
- jing (jing)
- N (Notch)
- unc-13 (unc-13)
- sd (scalloped)
- grn (grain)
- fz2 (frizzled 2)
- ths (thisbe)
- esn (espinas)
- tara (taranis)
- fra (frazzled)
- drl (derailed)
- Ten-a (Tenascin accessory)
- Inx2 (Innexin 2)
- ci (cubitus interruptus)
- Eip75B (Ecdysone-induced protein 75B)
- pk (prickle)
- trn (tartan)
- robo2 (roundabout 2)
- ogre (optic ganglion reduced)
- fng (fringe)
- Nrg (Neuroglian)
- Lrt (Leucine-rich tendon-specific protein)
- bab2 (bric a brac 2)
- Cirl (Calcium-independent receptor for alpha-latrotoxin)
- hth (homothorax)
- mthl5 (methuselah-like 5)
- Nrx-IV (Neurexin IV)
- Sema2b (Semaphorin 2b)
- hbs (hibris)
- 18w (18 wheeler)
- EcR (Ecdysone receptor)
- noc (no ocelli)
- Fas2 (Fasciclin 2)
- Wnt5 (Wnt oncogene analog 5)
- Pvf3 (PDGF- and VEGF-related factor 3)
- Fas3 (Fasciclin 3)
- mirr (mirror)
- Tollo (tollo)
- bou (boudin)
- pyd (polychaetoid)
- CRMP (Collapsin Response Mediator Protein)
- stan (starry night)
- AGO1 (Argonaute-1)
- ab (abrupt)
- wg (wingless)
- nkd (naked cuticle)
- Sema1a (Semaphorin 1a)
- shakB (shaking B)
- dally (division abnormally delayed)
- Eph (Eph receptor tyrosine kinase)
- Khc-73 (Kinesin heavy chain 73)
- sano (serrano)
- sick (sickie)
- ptc (patched)
- Cip4 (Cdc42-interacting protein 4)
- bowl (brother of odd with entrails limited)
- CadN (Cadherin-N)
- kug (kugelei)
- side (sidestep)
- unc-5 (unc-5)
- NetB (Netrin-B)
- emc (extra macrochaetae)
- Toll-7 (Toll-7)
